Set: Adeno-associated virus - 2 major coat protein VP3
Species: Homo sapiens
Database: Enrichr library Virus-Host PPI P-HIPSTer 2020
Set type: human proteins that interact, or are predicted to interact, with a virus or viral protein
Resource: http://phipster.org/

Genes (26):
- CD101 (CD101 molecule)
- CD244 (CD244 molecule)
- CD4 (CD4 molecule)
- CD7 (CD7 molecule)
- CD8A (CD8 subunit alpha)
- CD8B (CD8 subunit beta)
- CTLA4 (cytotoxic T-lymphocyte associated protein 4)
- GPA33 (glycoprotein A33)
- HAPLN1 (hyaluronan and proteoglycan link protein 1)
- IGSF3 (immunoglobulin superfamily member 3)
- IGSF6 (immunoglobulin superfamily member 6)
- IGSF9 (immunoglobulin superfamily member 9)
- JAM3 (junctional adhesion molecule 3)
- JAML (junction adhesion molecule like)
- LSAMP (limbic system associated membrane protein)
- MXRA8 (matrix remodeling associated 8)
- NPTN (neuroplastin)
- PTPRD (protein tyrosine phosphatase receptor type D)
- Q6P2N6
- SCN1B (sodium voltage-gated channel beta subunit 1)
- SIRPA (signal regulatory protein alpha)
- SIRPB1 (signal regulatory protein beta 1)
- SIRPB2 (signal regulatory protein beta 2)
- THY1 (Thy-1 cell surface antigen)
- TRGV3 (T cell receptor gamma variable 3)
- VPREB3 (V-set pre-B cell surrogate light chain 3)
